Organism: Danio rerio
Source: Gene Ontology annotations
Aspect: biological process
Evidence codes: IBA biological aspect of ancestor

Genes annotated directly (1):
- nr1h3 (nuclear receptor subfamily 1, group H, member 3): involved in, IBA

Further genes annotated to more specific terms (3):
- plin3 (perilipin 3)
- plin1 (perilipin 1)
- zgc:77486 (zgc:77486)

GO term: regulation of lipid storage
Any process that modulates the rate, frequency or extent of lipid storage. Lipid storage is the accumulation and maintenance in cells or tissues of lipids, compounds soluble in organic solvents but insoluble or sparingly soluble in aqueous solvents. Lipid reserves can be accumulated during early developmental stages for mobilization and utilization at later stages of development.
Identifier: GO:0010883
Parent terms: is a regulation of cellular process
Regulates: regulates lipid storage
Child terms with annotated genes: positive regulation of lipid storage (3); regulation of triglyceride storage (3)
